# Leukoencephalopathy

Organism: Homo sapiens
Source: Enrichr library GeDiPNet 2023
Set type: genes associated with a disease
Resource: http://gedipnet.bicnirrh.res.in/

Genes (92):
AIFM1, APP, AUH, B3GALNT2, CLCN2, CLN6, COA8, COL4A1, COLGALT1, COX10, COX14, COX20, COX6B1, COX8A, CSF1R, CTC1, DARS1, DARS2, DPYD, EARS2, EIF2B1, EIF2B2, EIF2B3, EIF2B4, EIF2B5,
FASTKD2, FOXRED1, GJC2, HIBCH, HMGCL, HTRA1, KMT2E, L2HGDH, LAMB1, MARS2, MRPS22, MT-ND1, MT-ND2, MT-ND3, MT-TN, MT-TS1, MTHFR, MTR, NAXE, NDUFA1, NDUFA11, NDUFA6, NDUFAF1, NDUFAF2, NDUFAF3,
NDUFAF4, NDUFAF5, NDUFB10, NDUFB11, NDUFB3, NDUFB9, NDUFS1, NDUFS2, NDUFS3, NDUFS4, NDUFS6, NDUFS7, NDUFS8, NDUFV1, NDUFV2, NFE2L2, NOTCH3, NUBPL, PET100, PLAA, PMPCB, POLG, RHOA, RPIA, RRM2B,
SAMHD1, SCN8A, SCO1, SCP2, SNORD118, SPP1, TACO1, TCN2, TGFB1, TIMMDC1, TMEM126B, TMEM70, TREX1, TYMP, TYROBP, VPS11, YME1L1
